oral squamous cell carcinoma
Danio rerio, Alliance of Genome Resources disease annotations

An oral cavity cancer that has material basis in squamous cells.

Identifier: DOID:0050866
Synonyms: mouth squamous cell carcinoma; OSCC
Parent terms: is a oral cavity cancer; is a Aerodigestive Tract Squamous Cell Carcinoma
Evidence codes: IEA electronic annotation

Associated genes (113):
- abl1 (ABL proto-oncogene 1, non-receptor tyrosine kinase): implicated via orthology, IEA based on ABL1 (Hsa)
- ada (adenosine deaminase): marker via orthology, IEA based on ADA (Hsa)
- agap2 (ArfGAP with GTPase domain, ankyrin repeat and PH domain 2): marker via orthology, IEA based on AGAP2 (Hsa)
- arid2 (AT-rich interaction domain 2): marker via orthology, IEA based on ARID2 (Hsa)
- arpc1b (actin related protein 2/3 complex, subunit 1B): marker via orthology, IEA based on ARPC1B (Hsa)
- atm (ATM serine/threonine kinase): marker via orthology, IEA based on ATM (Hsa)
- atp6v1c1a (ATPase H+ transporting V1 subunit C1a): marker via orthology, IEA based on ATP6V1C1 (Hsa)
- atp6v1c1b (ATPase H+ transporting V1 subunit C1b): marker via orthology, IEA based on ATP6V1C1 (Hsa)
- axin1 (axin 1): marker via orthology, IEA based on AXIN1 (Hsa)
- axin2 (axin 2 (conductin, axil)): marker via orthology, IEA based on AXIN2 (Hsa) | implicated via orthology, IEA based on AXIN2 (Hsa)
- barhl2 (BarH like homeobox 2): marker via orthology, IEA based on BARHL2 (Hsa)
- bcl2l1 (BCL2 like 1): marker via orthology, IEA based on BCL2L1 (Hsa)
- bhlhe41 (basic helix-loop-helix family, member e41): marker via orthology, IEA based on BHLHE41 (Hsa)
- birc2 (baculoviral IAP repeat containing 2): marker via orthology, IEA based on BIRC2 (Hsa), BIRC3 (Hsa); IEA based on BIRC3 (Hsa)
- birc5a (baculoviral IAP repeat containing 5a): marker via orthology, IEA based on BIRC5 (Hsa)
- birc5b (baculoviral IAP repeat containing 5b): marker via orthology, IEA based on BIRC5 (Hsa)
- brinp2 (BMP/retinoic acid inducible neural specific 2): implicated via orthology, IEA based on BRINP2 (Hsa)
- calr (calreticulin): marker via orthology, IEA based on CALR (Hsa)
- calr3a (calreticulin 3a): marker via orthology, IEA based on CALR (Hsa)
- camk2n1a (calcium/calmodulin dependent protein kinase II inhibitor 1a): marker via orthology, IEA based on CAMK2N1 (Hsa)
- camk2n1b (calcium/calmodulin dependent protein kinase II inhibitor 1b): marker via orthology, IEA based on CAMK2N1 (Hsa)
- camk2n2a (calcium/calmodulin dependent protein kinase II inhibitor 2a): marker via orthology, IEA based on CAMK2N1 (Hsa)
- cbx2 (chromobox 2): marker via orthology, IEA based on CBX2 (Hsa)
- ccl35.2 (chemokine (C-C motif) ligand 35, duplicate 2): marker via orthology, IEA based on Ccl2 (Rno)
- ccl38.1 (chemokine (C-C motif) ligand 38, duplicate 1): implicated via orthology, IEA based on CCL2 (Hsa) | marker via orthology, IEA based on Ccl2 (Rno)
- ccl38.6 (chemokine (C-C motif) ligand 38, duplicate 6): marker via orthology, IEA based on Ccl2 (Rno) | implicated via orthology, IEA based on CCL2 (Hsa)
- ccr11.1 (chemokine (C-C motif) receptor 11.1): implicated via orthology, IEA based on CCR2 (Hsa)
- ccr2 (C-C motif chemokine receptor 2): implicated via orthology, IEA based on CCR2 (Hsa)
- cdc73 (cell division cycle 73, Paf1/RNA polymerase II complex component, homolog (S. cerevisiae)): marker via orthology, IEA based on CDC73 (Hsa)
- cdh1 (cadherin 1, type 1, E-cadherin (epithelial)): marker via orthology, IEA based on CDH1 (Hsa)
- cdkn1a (cyclin dependent kinase inhibitor 1A): implicated via orthology, IEA based on CDKN1A (Hsa) | marker via orthology, IEA based on CDKN1A (Hsa)
- chaf1b (chromatin assembly factor 1, subunit B): marker via orthology, IEA based on CHAF1B (Hsa)
- clptm1l (CLPTM1 like): implicated via orthology, IEA based on CLPTM1L (Hsa)
- ctnnd1 (catenin delta 1): marker via orthology, IEA based on CTNND1 (Hsa)
- cyp1a (cytochrome P450, family 1, subfamily A): implicated via orthology, IEA based on CYP1A1 (Hsa)
- cyp24a1 (cytochrome P450 family 24 subfamily A member 1): implicated via orthology, IEA based on CYP24A1 (Hsa)
- cyp2y3 (cytochrome P450, family 2, subfamily Y, polypeptide 3): implicated via orthology, IEA based on CYP2E1 (Hsa)
- daxx (death domain associated protein): implicated via orthology, IEA based on DAXX (Hsa)
- ddr1 (discoidin domain receptor tyrosine kinase 1): marker via orthology, IEA based on DDR1 (Hsa)
- ddr2a (discoidin domain receptor tyrosine kinase 2a): implicated via orthology, IEA based on DDR2 (Hsa)
- ddr2b (discoidin domain receptor tyrosine kinase 2b): implicated via orthology, IEA based on DDR2 (Hsa)
- dnmt3ba (DNA methyltransferase 3 beta, duplicate a): implicated via orthology, IEA based on DNMT3B (Hsa) | marker via orthology, IEA based on DNMT3B (Hsa)
- dnmt3bb.1 (DNA methyltransferase 3 beta, tandem duplicate b.1): implicated via orthology, IEA based on DNMT3B (Hsa) | marker via orthology, IEA based on DNMT3B (Hsa)
- dnmt3bb.2 (DNA methyltransferase 3 beta, tandem duplicate b.2): implicated via orthology, IEA based on DNMT3B (Hsa) | marker via orthology, IEA based on DNMT3B (Hsa)
- dnmt3bb.3 (DNA methyltransferase beta, tandem duplicate b.3): marker via orthology, IEA based on DNMT3B (Hsa) | implicated via orthology, IEA based on DNMT3B (Hsa)
- dock6 (dedicator of cytokinesis 6): marker via orthology, IEA based on DOCK6 (Hsa)
- egfra (epidermal growth factor receptor a (erythroblastic leukemia viral (v-erb-b) oncogene homolog, avian)): marker via orthology, IEA based on EGFR (Hsa)
- egfrb (epidermal growth factor receptor b (erythroblastic leukemia viral (v-erb-b) oncogene homolog, avian)): marker via orthology, IEA based on EGFR (Hsa)
- erbb2 (erb-b2 receptor tyrosine kinase 2): marker via orthology, IEA based on ERBB2 (Hsa)
- erbb4a (erb-b2 receptor tyrosine kinase 4a): marker via orthology, IEA based on ERBB4 (Hsa)
- erbb4b (erb-b2 receptor tyrosine kinase 4b): marker via orthology, IEA based on ERBB4 (Hsa)
- ezh2 (enhancer of zeste 2 polycomb repressive complex 2 subunit): implicated via orthology, IEA based on EZH2 (Hsa) | marker via orthology, IEA based on EZH2 (Hsa)
- fat1a (FAT atypical cadherin 1a): implicated via orthology, IEA based on FAT1 (Hsa)
- fat1b (FAT atypical cadherin 1b): implicated via orthology, IEA based on FAT1 (Hsa)
- fgfr3 (fibroblast growth factor receptor 3): implicated via orthology, IEA based on FGFR3 (Hsa)
- fgfr4 (fibroblast growth factor receptor 4): implicated via orthology, IEA based on FGFR4 (Hsa)
- flt3 (fms related receptor tyrosine kinase 3): marker via orthology, IEA based on FLT3 (Hsa)
- fosl2 (FOS like 2, AP-1 transcription factor subunit): marker via orthology, IEA based on FOSL2 (Hsa)
- fosl2l (FOS like 2, AP-1 transcription factor subunit like): marker via orthology, IEA based on FOSL2 (Hsa)
- gapdh (glyceraldehyde-3-phosphate dehydrogenase): marker via orthology, IEA based on Gapdh (Rno)
- gsk3ba (glycogen synthase kinase 3 beta, genome duplicate a): implicated via orthology, IEA based on GSK3B (Hsa)
- gsk3bb (glycogen synthase kinase 3 beta, genome duplicate b): implicated via orthology, IEA based on GSK3B (Hsa)
- gstm.1 (glutathione S-transferase mu, tandem duplicate 1): implicated via orthology, IEA based on GSTM1 (Hsa)
- gstm.2 (glutathione S-transferase mu tandem duplicate 2): implicated via orthology, IEA based on GSTM1 (Hsa)
- gstp1.1 (glutathione S-transferase pi 1.1): marker via orthology, IEA based on GSTP1 (Hsa)
- gstp1.2 (glutathione S-transferase pi 1.2): marker via orthology, IEA based on GSTP1 (Hsa)
- h2ax (H2A.X variant histone): marker via orthology, IEA based on H2AX (Hsa)
- h2ax1 (H2A.X variant histone family member 1): marker via orthology, IEA based on H2AX (Hsa)
- hp (haptoglobin): marker via orthology, IEA based on HP (Hsa)
- il10 (interleukin 10): implicated via orthology, IEA based on IL10 (Hsa)
- il13ra2 (interleukin 13 receptor subunit alpha 2): marker via orthology, IEA based on IL13RA2 (Hsa)
- il1b (interleukin 1, beta): marker via orthology, IEA based on Il1b (Rno)
- il6 (interleukin 6 (interferon, beta 2)): marker via orthology, IEA based on IL6 (Hsa)
- jun (Jun proto-oncogene, AP-1 transcription factor subunit): marker via orthology, IEA based on JUN (Hsa)
- junba (JunB proto-oncogene, AP-1 transcription factor subunit a): marker via orthology, IEA based on JUNB (Hsa)
- junbb (JunB proto-oncogene, AP-1 transcription factor subunit b): marker via orthology, IEA based on JUNB (Hsa)
- kmt2d (lysine methyltransferase 2D): marker via orthology, IEA based on KMT2D (Hsa)
- mcph1 (microcephalin 1): marker via orthology, IEA based on MCPH1 (Hsa)
- met (MET proto-oncogene, receptor tyrosine kinase): marker via orthology, IEA based on MET (Hsa)
- mhc1uba (major histocompatibility complex class I UBA): marker via orthology, IEA based on AZGP1 (Hsa)
- mhc1uma (major histocompatibility complex class I UMA): marker via orthology, IEA based on AZGP1 (Hsa)
- mhc1zba (major histocompatibility complex class I ZBA): marker via orthology, IEA based on AZGP1 (Hsa)
- mhc1zca (major histocompatibility complex class I ZCA): marker via orthology, IEA based on AZGP1 (Hsa)
- mhc1zda (major histocompatibility complex class I ZDA): marker via orthology, IEA based on AZGP1 (Hsa)
- mhc1zea (major histocompatibility complex class I ZEA): marker via orthology, IEA based on AZGP1 (Hsa)
- mhc1zfa (major histocompatibility complex class I ZFA): marker via orthology, IEA based on AZGP1 (Hsa)
- mhc1zja (major histocompatibility complex class I ZJA): marker via orthology, IEA based on AZGP1 (Hsa)
- mthfr (methylenetetrahydrofolate reductase (NAD(P)H)): implicated via orthology, IEA based on MTHFR (Hsa)
- plaua (plasminogen activator, urokinase a): marker via orthology, IEA based on PLAU (Hsa)
- plaub (plasminogen activator, urokinase b): marker via orthology, IEA based on PLAU (Hsa)
- plcg1 (phospholipase C, gamma 1): marker via orthology, IEA based on PLCG1 (Hsa)
- prdx2 (peroxiredoxin 2): marker via orthology, IEA based on PRDX2 (Hsa)
- ptena (phosphatase and tensin homolog A): marker via orthology, IEA based on PTEN (Hsa)
- ptenb (phosphatase and tensin homolog B): marker via orthology, IEA based on PTEN (Hsa)
- ptgis (prostaglandin I2 (prostacyclin) synthase): marker via orthology, IEA based on PTGIS (Hsa)
- ptpn13 (protein tyrosine phosphatase non-receptor type 13): marker via orthology, IEA based on PTPN13 (Hsa)
- rad21a (RAD21 cohesin complex component a): marker via orthology, IEA based on RAD21 (Hsa)
- rad21b (RAD21 cohesin complex component b): marker via orthology, IEA based on RAD21 (Hsa)
- rela (RELA proto-oncogene, NF-kB subunit a): marker via orthology, IEA based on RELA (Hsa)
- serpine1 (serpin peptidase inhibitor, clade E (nexin, plasminogen activator inhibitor type 1), member 1): marker via orthology, IEA based on SERPINE1 (Hsa)
- si:ch73-383l1.1 (si:ch73-383l1.1): marker via orthology, IEA based on ERBB4 (Hsa)
- si:dkey-30c15.12 (si:dkey-30c15.12): marker via orthology, IEA based on CDH1 (Hsa)
- si:zfos-411a11.2 (si:zfos-411a11.2): implicated via orthology, IEA based on CYP2E1 (Hsa)
- skp2 (S-phase kinase-associated protein 2, E3 ubiquitin protein ligase): marker via orthology, IEA based on SKP2 (Hsa)
- slc7a5 (solute carrier family 7 member 5): marker via orthology, IEA based on SLC7A5 (Hsa)
- sox2 (SRY-box transcription factor 2): marker via orthology, IEA based on SOX2 (Hsa)
- tert (telomerase reverse transcriptase): implicated via orthology, IEA based on TERT (Hsa)
- tet2 (tet methylcytosine dioxygenase 2): marker via orthology, IEA based on TET2 (Hsa)
- tnfa (tumor necrosis factor a (TNF superfamily, member 2)): marker via orthology, IEA based on Tnf (Rno)
- tp53 (tumor protein p53): implicated via orthology, IEA based on TP53 (Hsa)
- ttr (transthyretin (prealbumin, amyloidosis type I)): marker via orthology, IEA based on TTR (Hsa)
- wnt11 (wingless-type MMTV integration site family, member 11): implicated via orthology, IEA based on WNT11 (Hsa)
- wnt11f2 (wnt 11, family member 2): implicated via orthology, IEA based on WNT11 (Hsa)
